# CYTOPLASMIC SIDE OF PLASMA MEMBRANE

Organism: Homo sapiens
Source: Enrichr library COMPARTMENTS Curated 2025
Set type: proteins located in a subcellular compartment
Resource: https://compartments.jensenlab.org/Search

Genes (146):
AJAP1 AKAP5 ALOX15 ANK1 AP2A1 AP2A2 AP2B1 AP2M1 AP2S1 BIRC2 CACNB4 CARMIL2 CDK16 CHMP4B CHMP4C CHMP7 CHUK CYTH1 DIABLO DLG1 DNAJA3 DSG1 EFCAB7 EPN3 ESYT2
ESYT3 FADD FARP1 FER FERMT2 FES FRMD1 FRMD6 FZR1 GM2A GMNN GNA11 GNA12 GNA13 GNA14 GNA15 GNAI1 GNAI2 GNAI3 GNAL GNAO1 GNAQ GNAS GNAT1 GNAT2
GNAT3 GNAZ GNB1 GNB2 GNB3 GNB4 GNB5 GNG10 GNG11 GNG12 GNG13 GNG14 GNG2 GNG3 GNG4 GNG5 GNG7 GNG8 GNGT1 GNGT2 HCK HTRA2 IKBKB IQGAP1 JAK1
JAK2 JAK3 JUP KCNAB1 KCNAB2 KCNIP1 LDLRAP1 LILRB4 LITAF LYN MAP2K2 MCF2L MIEN1 MTSS1 MTSS2 MYD88 MYH9 MYZAP NCF1 NDUFAB1 NLRP10 NPHS2 NRAS OSBPL2 PALM
PGM5 PKP4 PLEKHA4 PRMT8 PTEN PTP4A1 PTPN20 PTPN22 PTPN3 PTPN4 PTPN7 PTPRC RAB21 RACGAP1 RASA3 RASGRP4 RGS1 RGS2 RGS8 RHOA RNF31 S100A6 SAMD10 SAMD12 SHROOM4
SNX18 SNX5 SOCS3 SPTA1 SPTB STAC STAC2 STAC3 SYAP1 SYT6 TANK TGM3 TH TIRAP TRADD TRAF3 TRAF3IP2 TRAF5 TRAF6 TYK2 UBL4A
